microRNA set: GO0008603 camp dependent protein kinase regulator activity
Species: Mus musculus
Database: miEAA, miRWalk GO mature

microRNAs (11):
mmu-miR-136-5p, mmu-miR-146a-5p, mmu-miR-149-5p, mmu-miR-15a-5p, mmu-miR-190a-5p, mmu-miR-223-3p, mmu-miR-340-5p, mmu-miR-34b-5p, mmu-miR-362-5p, mmu-miR-425-5p, mmu-miR-9-5p
